GO term: ubiquitin-protein transferase activity
Species: Aspergillus nidulans FGSC A4
Database: Gene Ontology annotations
Description: Catalysis of the transfer of ubiquitin from one protein to another via the reaction X-Ub + Y = Y-Ub + X, where both X-Ub and Y-Ub are covalent linkages.
Identifier: GO:0004842
Parent terms: is a ubiquitin-like protein transferase activity
Child terms with annotated genes: ubiquitin protein ligase activity (68); ubiquitin conjugating enzyme activity (22)
Aspect: molecular function
Evidence codes: IBA biological aspect of ancestor; IDA direct assay; IEA electronic annotation; IMP mutant phenotype; ISO sequence orthology

Genes annotated directly (12):
- ANIA_10307 (SH3 domain protein): enables, IBA
- ANIA_00226 (putative ubiquitin conjugating enzyme (UbcC)): contributes to, IEA
- skpA (SCF ubiquitin ligase subunit skpA): contributes to, IEA
- ANIA_06905 (putative RING finger domain protein): contributes to, IBA
- ANIA_10228 (CCR4-NOT core ubiquitin-protein ligase subunit MOT2): enables, IBA; IEA
- ANIA_06906 (E3 ubiquitin-protein ligase PRP19): enables, IBA; IEA
- hulA: enables, IDA PMID:20002879; IMP PMID:20002879; IEA
- fyv10: contributes to, IBA | enables, IEA
- pex12 (ubiquitin-protein ligase peroxin 12): enables, ISO PMID:16978390
- ANIA_00436 (ubiquitin-protein ligase RMD5): contributes to, IBA | enables, IEA
- cwc24: enables, IBA
- ANIA_04272 (DNA repair protein RAD16): contributes to, IEA

Genes annotated directly: enables, IEA (19):
ANIA_10556 ANIA_06908 ANIA_03689 ANIA_06609 ANIA_00444 ANIA_10185 ANIA_02212 ANIA_02761 tom1 ANIA_03923 ANIA_06574 ANIA_10100 ANIA_08258 ANIA_01874 ANIA_10792 ANIA_05906 ANIA_03999 cyp8 ANIA_01746

Further genes annotated to more specific terms (65):
ANIA_00441 ANIA_00482 ANIA_00883 ANIA_00911 ANIA_01143 ANIA_01159 ANIA_01179 ANIA_01658 ANIA_01761 ANIA_01909 ANIA_01995 ANIA_02162 ANIA_02184 ANIA_02256 ANIA_02413 ANIA_02442 ANIA_02490 ANIA_02961 ANIA_03039 ANIA_03136 ANIA_03447 ANIA_03644 ANIA_04056 ANIA_04072 ANIA_04359
ANIA_04399 ANIA_04518 ANIA_04637 ANIA_04955 ANIA_05051 ANIA_05185 ANIA_05351 ANIA_05495 ANIA_05934 ANIA_05961 ANIA_06049 ANIA_06052 ANIA_06136 ANIA_06404 ANIA_06646 ANIA_07338 ANIA_07431 ANIA_07577 ANIA_07713 ANIA_08013 ANIA_08702 ANIA_08844 ANIA_09320 ANIA_09421 ANIA_09437
ANIA_10068 ANIA_10251 ANIA_10324 ANIA_10365 ANIA_10394 ANIA_10707 ANIA_10760 ANIA_10874 dscA hrdA pex10 pex4 rad5 uvsH uvsJ
